# chromosome

Organism: Canis lupus familiaris
Source: Gene Ontology annotations
Aspect: cellular component
Further genes annotated only to more specific terms: 781
Evidence codes: IBA biological aspect of ancestor; IEA electronic annotation; ISS sequence or structural similarity

A structure composed of a very long molecule of DNA and associated proteins (e.g. histones) that carries hereditary information.

Genes annotated directly (4):
- DMC1 (DNA meiotic recombinase 1): is active in, IEA | located in, IEA
- ATM (ATM serine/threonine kinase): is active in, IBA
- KAT8 (lysine acetyltransferase 8): is active in, IEA | located in, IEA
- TOP2B (DNA topoisomerase II beta): is active in, IBA

Genes annotated directly: located in, IEA (297):
SETDB2, H2AC4, APLF, KMT5C, TADA2A, MKI67, A0A8I3ML56, MCM3, HELB, NABP1, HMGA1, HDAC3, TET2, MLH1, ZNF410, DDB2, POLQ, MDC1, XRCC1, INO80, SMC4, PHF14, DDX27, LOC119867697, A0A8I3S8M0,
NR3C1, KMT5B, ZBTB38, BYSL, ZNF512, MCM3AP, H2BK1, ESCO1, ESCO2, LOC119864260, H2AC14, CLOCK, GLYR1, SAMHD1, USP11, DDX18, HP1BP3, ZNF618, SETD5, RAD21, CARM1, GINS1, PARP3, MMS22L, NEIL3,
TEP1, RAD21L1, TONSL, UTP4, JADE1, DNMT3A, A0A8I3PR81, XRCC6, TET1, STAG1, A0A8I3NWA6, SETMAR, ZNF76, LOC119877882, H2AC21, TOP1, CENPH, A0A8I3NEW3, BANF1, H2AJ, H2BC26, ADNP, GNL3, TASOR2, SYCE1,
HMCES, SYCE2, UHRF1, STAG3, ZMYND8, H2AC6, CDCA2, LOC102157138, SETD1B, PARP2, SMC3, CENPE, PUM3, TOP3A, PES1, BOD1, TGM2, CCDC137, HASPIN, LOXL2, CRAMP1, ZC3H4, A0A8I3PMJ3, PWP1, RNF138,
GRWD1, PRM2, SPO11, H2BC2, HDAC8, USP7, INTS7, CHD1L, H2AZ1, MBD2, MACROH2A1, XPC, LOC612779, H2AC9, MCM5, A0A8I3PWE4, GINS4, SHLD1, HELLS, NSD1, KDM1B, MPHOSPH8, RFC3, LOC102156180, H2AC16,
DNMT1, LOC119868799, EHMT2, CTPS1, UHRF2, CENPB, MYCL, SYCP2L, MSH6, NCAPD2, DNTTIP1, MCM4, A0A8I3NGE8, CNTD1, MEIOB, H2AX, MEI4, NIFK, HTATSF1, NSMCE4A, POLR1A, SYCP2, TNP1, FSAF1, HMGB2,
TASOR, TET3, RPF2, HSF5, XRCC4, ZNF830, FAAP20, A0A8I3MNU8, A0A8I3NV88, CCDC86, SETD1A, KDM2B, H2BC21, SPOCD1, H2AC15, NONO, BRIX1, SIN3A, A0A8I3Q3X7, GTF2B, HMGB3, ZEB2, TERF2IP, ASB7, TEX11,
CDCA5, MCM6, WAPL, RNF169, H1-0, TNRC18, A0A8I3NXI1, ADPRS, POLR1B, NSD2, H2BC15, NCAPG, ACTR8, DMAP1, ZBTB4, TEX12, LOC611989, KAT7, NFAT5, ZNF143, SPRTN, SMCHD1, ZNF768, RBBP6, A0A8I3NQQ8,
H2AC13, A0A8I3NZV6, PPP1R10, A0A8I3PWM3, POGZ, SIRT2, SETDB1, STAG2, SAMD10, KAT5, SPATA22, SSRP1, RNF2, SRPK2, HMG20B, KMT2E, SUPT16H, MSH2, LOC119868496, OARD1, RAD1, MSL2, H2AC1, TRIM37, DDX21,
C14orf39, EHMT1, ERCC8, PBRM1, BOP1, MCM2, SMARCAD1, RBBP8, SRPK1, SLF1, DYNLL1, UBR2, LOC119877881, SMC2, BOD1L1, SMC1A, KDM1A, XRCC5, TOX4, POLE2, MACROH2A2, MCM9, A0A8I3P0Y3, MYCN, MCM7,
FBH1, HPF1, RCC1, NABP2, NELFE, ZRANB3, UBQLN4, UBAP2, INCENP, ZBTB48, H2AC25, MCMDC2, TOPBP1, ERCC4, A0A8I3NCQ9, H2AC19, A0A8I3PS44, H2BC3, A0A8I3Q8U2, POLR2A, GINS3, NOL6, MBD5, BAP1, INTS8,
MBD1, PRR19, DTL, MCM8, H2AZ2, ERCC5, H3C4, NSD3, NCAPH, RAD54L2, NUCLEOLIN, WDR82, EME1, CDYL, ASH1L, ZBTB46, FBXO11, A0A8I3P772, RAD17, PARP1, SMC1B, TRAIP

Genes annotated directly: is active in, IBA | located in, IEA (14):
- RECQL (RecQ like helicase)
- ATR (ATR serine/threonine kinase)
- TRIP13 (thyroid hormone receptor interactor 13)
- BLM (BLM RecQ like helicase)
- RHNO1 (RAD9-HUS1-RAD1 interacting nuclear orphan 1)
- SETD2 (SET domain containing 2, histone lysine methyltransferase)
- RRP1B (ribosomal RNA processing 1B)
- RECQL4 (RecQ like helicase 4)
- C1orf146
- SETD7 (SET domain containing 7, histone lysine methyltransferase)
- WRN (WRN RecQ like helicase)
- UVSSA (UV stimulated scaffold protein A)
- RECQL5 (RecQ like helicase 5)
- RRP1 (ribosomal RNA processing 1)

Genes annotated directly: located in, IEA; ISS (5):
HORMAD2, HORMAD1, BRCA1, IL33, TNP2

Genes annotated directly: is active in, IEA (4):
CIP2A, ELOF1, EZH2, INTS15

Genes annotated directly: located in, ISS; IEA (6):
BIRC5, BRD2, HMGB1, MYC, RAD51, USP37

Identifier: GO:0005694
Parent terms: is a intracellular membraneless organelle
Child terms with annotated genes: nuclear chromosome (175); mitochondrial chromosome (2); chromatin (639); condensed chromosome (194); condensin complex (8); sex chromosome (21); origin recognition complex (8); replication fork (59); cohesin complex (12); autosome (1); Rad17 RFC-like complex (5); Ctf18 RFC-like complex (6); Elg1 RFC-like complex (3); RecQ family helicase-topoisomerase III complex (3); site of DNA damage (100); chromosomal region (257)
